Gene list: ANAPC13
Species: Homo sapiens
Database: Enrichr library BioPlex 2017
Set type: proteins that physically interact with the named protein or belong to its complex
Resource: http://bioplex.hms.harvard.edu/

Genes (13):
- ANAPC1 (anaphase promoting complex subunit 1)
- ANAPC10 (anaphase promoting complex subunit 10)
- ANAPC16 (anaphase promoting complex subunit 16)
- ANAPC2 (anaphase promoting complex subunit 2)
- ANAPC4 (anaphase promoting complex subunit 4)
- ANAPC5 (anaphase promoting complex subunit 5)
- ANAPC7 (anaphase promoting complex subunit 7)
- CDC16 (cell division cycle 16)
- CDC23 (cell division cycle 23)
- CDC26 (cell division cycle 26)
- CDC27 (cell division cycle 27)
- FBXO5 (F-box protein 5)
- FZR1 (fizzy and cell division cycle 20 related 1)
